gingivitis
Homo sapiens, Harmonizome dataset HPO Gene-Disease Associations

Link: http://compbio.charite.de/hpoweb/showterm?id=HP:0000230
Set type: phenotype
Association: gene-phenotype associations by mapping disease genes to disease phenotypes
Measurement: association by data aggregation

Genes (22):
SLC6A19 NCF4 SAMD9 CTSC CYBA TSC2 B4GALT7 OCRL ITGB2 NCF1 FERMT1 COL3A1 CD40LG ALMS1 TSC1 B3GALT6 LYST STAT3 TNXB CYBB PLG NCF2
